Factor: unc-62 (Homeobox protein unc-62)
Species: Caenorhabditis elegans
Database: GTRD 18.06
Method: at least one ChIP-seq meta-cluster of the factor in the promoter, -1000 to +100 bp from the transcription start site

Bound genes (1696):
21ur-10079 21ur-1010 21ur-10291 21ur-10325 21ur-10348 21ur-10352 21ur-1041 21ur-10433 21ur-10474 21ur-10510 21ur-10547 21ur-10797 21ur-1087 21ur-10890 21ur-11022 21ur-11069 21ur-11143 21ur-11187 21ur-11203 21ur-11233 21ur-11363 21ur-11384 21ur-11431 21ur-11480 21ur-11485
21ur-11542 21ur-11557 21ur-11572 21ur-11577 21ur-11631 21ur-11705 21ur-11734 21ur-11780 21ur-11798 21ur-11847 21ur-12080 21ur-12119 21ur-12120 21ur-12279 21ur-12286 21ur-12369 21ur-12468 21ur-12496 21ur-12499 21ur-12530 21ur-1261 21ur-12705 21ur-12748 21ur-12852 21ur-12859
21ur-12918 21ur-13 21ur-13076 21ur-13233 21ur-13241 21ur-13256 21ur-13331 21ur-13371 21ur-13377 21ur-13379 21ur-13391 21ur-13467 21ur-13533 21ur-13544 21ur-13565 21ur-13616 21ur-13726 21ur-13751 21ur-13889 21ur-13979 21ur-14027 21ur-14129 21ur-14312 21ur-14338 21ur-14381
21ur-14484 21ur-14492 21ur-14513 21ur-14590 21ur-14633 21ur-14677 21ur-14736 21ur-14806 21ur-14855 21ur-14922 21ur-14926 21ur-15048 21ur-15082 21ur-15099 21ur-15151 21ur-15210 21ur-15223 21ur-15293 21ur-15317 21ur-15414 21ur-15428 21ur-15444 21ur-15539 21ur-15547 21ur-15640
21ur-157 21ur-1580 21ur-1581 21ur-1591 21ur-1645 21ur-168 21ur-1681 21ur-1784 21ur-1786 21ur-1796 21ur-1800 21ur-184 21ur-1867 21ur-1984 21ur-2021 21ur-2187 21ur-2216 21ur-2239 21ur-2361 21ur-2369 21ur-2459 21ur-2469 21ur-270 21ur-2786 21ur-2924
21ur-2982 21ur-3045 21ur-3216 21ur-3250 21ur-328 21ur-3359 21ur-3416 21ur-3500 21ur-3655 21ur-366 21ur-3741 21ur-3824 21ur-3912 21ur-3987 21ur-3995 21ur-4010 21ur-4011 21ur-409 21ur-4109 21ur-4138 21ur-4225 21ur-4239 21ur-4254 21ur-441 21ur-4553
21ur-4615 21ur-4706 21ur-4851 21ur-4887 21ur-4907 21ur-5024 21ur-5209 21ur-5222 21ur-5246 21ur-5550 21ur-5578 21ur-5629 21ur-568 21ur-5726 21ur-5791 21ur-5859 21ur-5873 21ur-5887 21ur-592 21ur-6072 21ur-6081 21ur-6137 21ur-6139 21ur-6160 21ur-6253
21ur-6270 21ur-6356 21ur-6496 21ur-6510 21ur-6540 21ur-6624 21ur-664 21ur-6645 21ur-6661 21ur-6674 21ur-6689 21ur-6715 21ur-6736 21ur-6742 21ur-7330 21ur-7732 21ur-7761 21ur-78 21ur-7824 21ur-7825 21ur-8108 21ur-8140 21ur-8200 21ur-8209 21ur-8250
21ur-8310 21ur-8407 21ur-8451 21ur-8457 21ur-8477 21ur-8481 21ur-8587 21ur-865 21ur-8703 21ur-8764 21ur-8766 21ur-8796 21ur-8802 21ur-8835 21ur-8841 21ur-8870 21ur-8889 21ur-8899 21ur-9015 21ur-9052 21ur-9060 21ur-9098 21ur-9242 21ur-9309 21ur-9312
21ur-9425 21ur-944 21ur-9521 21ur-9560 21ur-9569 21ur-9574 21ur-9930 2L52.1 aakg-5 abcf-2 abhd-3.2 abts-3 acbp-6 acdh-9 acs-19 act-4 act-5 acy-3 adah-1 adm-2 aex-4 AH9.7 ain-1 aka-1 alg-2
alg-5 algn-10 alh-12 anr-20 anr-25 ant-1.1 apb-1 aqp-2 aqp-9 arf-1 arrd-21 asic-2 asp-4 atad-3 atf-6 atp-1 atp-3 atx-2 B0041.5 B0273.112 B0310.1 B0334.12 B0348.10 B0379.10 B0379.11
B0379.13 B0393.12 B0495.12 B0496.12 B0507.3 bag-1 bcc-1 bckd-1A bckd-1B bgal-1 brc-1 btbd-10 C01B10.48 C01B10.49 C01G6.13 C02B4.8 C02B4.t2 C02D5.2 C03A7.13 C04A11.t1 C04A2.11 C04A2.14 C04A2.16 C04A2.9 C04A2.t1
C04C11.21 C04C11.5 C04C11.8 C04G6.12 C05A9.9 C05B10.19 C05B5.12 C05E4.16 C05E7.5 C06A1.9 C06A5.3 C06B3.6 C06B3.7 C06E2.12 C06G1.t1 C07A9.9 C07H6.11 C07H6.12 C07H6.14 C07H6.16 C08B11.13 C08D8.3 C08D8.6 C08E8.12 C08F8.13
C08F8.9 C08H9.16 C09D8.11 C09D8.13 C09G9.1 C10F3.15 C10G11.13 C10G6.51 C13F10.1 C13F10.7 C14F11.14 C14F11.32 C14F5.11 C16A3.11 C16B8.13 C16C2.7 C16C2.8 C16E9.10 C16E9.21 C17C3.22 C17C3.23 C17G10.11 C17G10.14 C17H12.11 C17H12.2
C17H12.37 C18A11.10 C18A11.13 C18B12.4 C18B12.9 C18B2.4 C18B2.5 C18B2.8 C18E9.9 C18G1.1 C25F6.12 C25F6.15 C26B9.2 C26B9.9 C26C6.12 C26C6.13 C26C6.14 C26D10.8 C27D6.14 C28G1.2 C28G1.8 C28G1.9 C28G1.t1 C29F3.7 C30C11.14
C30E1.9 C30G12.2 C30G12.9 C31H1.97 C33A11.2 C33F10.19 C33F10.21 C33F10.24 C33G3.12 C33G3.t2 C34B4.10 C34B4.13 C34B4.2 C34B7.1 C34C12.2 C34C12.8 C34D10.4 C34F11.11 C34F11.14 C34F11.16 C34F11.17 C34G6.13 C34H3.12 C34H3.19 C35B8.3
C35C5.16 C35C5.17 C36F7.21 C36F7.t3 C37A2.t1 C37C3.16 C37C3.2 C37C3.9 C40H1.7 C41C4.11 C41C4.15 C41C4.9 C41D11.3 C42D4.13 C42D4.17 C42D8.14 C42D8.16 C42D8.t1 C43G2.25 C43G2.26 C44C10.11 C44C11.3 C44C11.5 C44H4.12 C45B11.8
C45B11.9 C45B2.18 C46C2.12 C46C2.8 C46G7.110 C46H11.6 C47A4.1 C47E8.4 C47G2.11 C48B6.13 C48E7.6 C49G7.10 C51E3.10 C51E3.12 C51F7.3 C51F7.4 C52B11.5 C52E2.2 C53D5.5 C53D6.19 C53D6.20 C53D6.21 C56C10.15 C56E6.11 C56E6.14
calu-1 cam-1 cap-2 cav-1 cav-2 cbp-1 ccch-1 cct-1 cct-7 cct-8 ccz-1 cdc-14 cdc-48.1 cdk-7 cebp-1 ceh-13 ceh-20 ceh-38 ceh-40 ceh-60 ceh-99 cept-2 cert-1 cest-10 cest-16
cest-25 cest-4 chd-7 chst-1 clec-264 clec-72 clic-1 cls-2 clsp-1 cmk-1 cmtr-1 cnb-1 cnk-1 cnnm-2 cnp-3 col-160 col-66 cox-5A cox-5B cox-6A cox-6B cpf-2 cpg-4 cpr-3 cpr-9
cpt-2 cpz-1 crh-1 crh-2 crml-1 crt-1 csnk-1 ctf-4 cup-14 cyc-2.1 cye-1 cyn-5 cyp-37B1 D1005.10 D1005.4 D1007.20 D1007.22 D1046.11 D1046.6 D1046.t1 D1054.18 D1054.23 D2021.5 D2021.6 D2024.15
daf-22 dap-1 dbd-10 ddp-1 dgat-2 dhhc-10 dhrs-4 dhs-25 dhs-26 dim-1 DL2.1 DL2.2 dld-1 dnbp-1 dnj-12 dnj-13 dnj-14 dnj-20 dnj-29 dnj-5 dod-19 dod-3 dpy-22 dpy-23 drap-1
drr-2 dsh-2 dur-1 DY3.11 E01G4.3 E03E2.t1 E04F6.6 eat-16 ech-2 ecps-1 EEED8.2 eef-1A.1 eef-1G eef-2 eel-1 eelo-2 efa-6 efhd-1 egal-1 EGAP1.1 EGAP1.4 egg-5 egl-30 egl-44 eif-3.B
eif-3.C ekl-4 emb-1 enee-1 enpl-1 epc-1 epn-1 ergi-3 etr-1 F01D5.12 F01D5.14 F01G12.11 F01G12.t1 F01G4.6 F02E9.5 F07H5.3 F07H5.5 F08B6.7 F08G2.13 F08G2.5 F08G5.14 F08G5.17 F09A5.11 F09A5.3 F09B9.8
F09C8.2 F09E10.10 F09E10.14 F09E5.9 F09F9.10 F09F9.13 F10D2.10 F10E9.16 F10E9.23 F12F6.12 F12F6.18 F12F6.19 F13C5.2 F13D11.13 F13D11.7 F13D11.9 F15C11.4 F15C11.7 F15G9.8 F15G9.t1 F15G9.t2 F16A11.13 F16A11.9 F16G10.6 F16H6.10
F17A2.13 F17C11.15 F17C11.20 F17E5.2 F18E3.13 F19B10.1 F19B2.5 F19D8.9 F20D6.10 F21C10.10 F21D12.3 F22E12.10 F22E12.9 F25D1.11 F26A10.20 F26A3.4 F26E4.14 F26E4.16 F26F4.14 F27C1.16 F27C1.17 F27C1.2 F27D4.4 F27D4.9 F28A12.7
F28A12.9 F28C1.3 F28C10.3 F28F5.11 F29A7.4 F29C4.12 F29C4.t1 F30H5.4 F31E8.10 F31E8.14 F31E8.15 F31E8.16 F31E8.21 F31E8.8 F31F7.5 F31F7.6 F32A6.12 F32A6.t1 F32B4.5 F32D1.3 F32D8.13 F32H2.13 F33C8.4 F33C8.7 F33C8.8
F33C8.9 F34H10.7 F35C11.4 F35F10.10 F35F11.4 F36A2.9 F36F2.1 F36H1.17 F38B7.15 F38B7.16 F38E11.10 F38E11.9 F38E9.8 F38H4.15 F39D8.3 F40F11.3 F40F11.5 F40F8.5 F40F9.14 F40F9.15 F40H3.9 F41C6.11 F41C6.13 F41D9.t3 F42A10.11
F42A10.12 F42A10.9 F42C5.13 F42C5.14 F42C5.16 F42D1.13 F42D1.5 F42D1.7 F42G8.16 F43G9.17 F43G9.20 F44B9.11 F44E5.14 F44E5.4 F44E5.5 F45B8.9 F45D3.16 F45D3.2 F45D3.8 F46B6.15 F46F2.12 F46F3.10 F46H5.2 F47B10.11 F47B7.11
F47E1.15 F47E1.9 F47F6.13 F48A11.4 F48A9.4 F48A9.6 F48C1.12 F48D6.6 F48F7.5 F48G7.4 F52B5.9 F52D10.12 F52D10.7 F52D10.9 F53B2.8 F53C11.5 F53C3.6 F53H2.3 F54C9.12 F54C9.14 F54D12.16 F54D5.22 F54D5.9 F54D8.7 F54E4.3
F54E7.10 F54E7.11 F55A11.10 F55A11.11 F55A11.13 F56A12.8 F56C9.10 F56E3.16 F56E3.17 F56F3.10 F56F3.11 F56F3.14 F56H11.10 F56H11.9 F57A10.2 F57C7.14 F57F5.7 F57F5.t1 F57G12.1 F57G12.10 F57G12.6 F57G12.8 F58A3.6 F58D5.t1 F58G1.11
F58H1.15 F58H1.22 F58H1.26 F59B1.8 F59C6.15 F59C6.18 F59C6.19 F59F5.9 faah-2 faxc-1 fbxa-26 fbxa-27 fbxa-33 fbxa-55 fbxa-74 fbxb-58 fbxb-72 fbxb-85 fbxb-88 fbxc-29 fbxc-58 fce-2 fdgt-2 fdx-2 fer-1
fib-1 fkh-7 fld-1 frm-10 fshr-1 ftt-2 fust-1 fzr-1 gbb-2 gcy-31 gcy-33 gldi-3 glit-1 gln-3 gmap-1 gmps-1 gpap-1 gpb-1 gpcp-2 gsa-1 gskl-1 gstk-1 H01A20.2 H01A20.5 H03A11.6
H04D03.5 H06H21.8 H09I01.2 H09I01.4 H18N23.2 H28G03.2 H36N01.2 H36N01.3 H38K22.8 H41C03.3 haf-2 haf-3 hal-3 hat-1 hex-3 hgap-1 hil-7 hint-3 his-31 his-32 his-37 his-61 his-62 his-67 his-68
hlb-1 hlh-1 hlh-11 hlh-30 hmp-1 hog-1 hrpr-1 hsp-1 hsp-110 hsp-3 hsp-60 hsp-90 hsr-9 hst-2 htz-1 hum-8 icd-1 icd-2 icl-1 idhg-1 ife-4 ifet-1 iff-2 ify-1 igcm-4
ikke-1 ile-2 imb-3 imp-2 ins-39 ins-7 ints-4 inx-13 ipla-6 irg-2 irg-8 islo-1 isp-1 jtr-1 jun-1 K01A6.12 K01A6.13 K01G5.10 K02C4.2 K02C4.8 K02E2.11 K02H8.6 K03C7.11 K03C7.14 K03E5.6
K03H4.5 K03H4.7 K03H9.8 K04B12.2 K04B12.8 K04G7.1 K06A4.13 K06A4.7 K06A4.t1 K06H7.2 K07A1.19 K07A1.t1 K07D4.2 K07E12.6 K08B12.6 K08E4.12 K08E4.3 K08F11.7 K08H2.10 K09D9.1 K09F6.10 K09F6.13 K10C3.10 K10D2.5 K10H10.11
K10H10.14 K11D2.4 K11H12.12 K11H12.13 K11H12.8 K12H4.5 kbp-4 kel-3 kgb-1 kin-14 kin-32 klc-1 klp-11 klp-13 klp-20 knl-2 kola-4 kvs-5 lact-4 lap-2 larp-1 larp-5 lec-1 lec-5 lect-2
let-2 let-383 let-70 lev-8 lfe-2 lgg-1 lgg-2 lgmn-1 lin-17 lin-23 lin-28 lin-36 lin-39 lin-52 lin-54 lin-59 lin-66 lin-9 linc-103 linc-107 linc-117 linc-118 linc-126 linc-167 linc-27
linc-43 linc-53 linc-57 linc-69 linc-78 linc-81 linc-91 LLC1.120 lpr-2 lpr-4 lrk-1 lro-1 lron-15 lron-7 lron-8 ltah-1.2 M02B1.3 M02D8.3 M02F4.t1 M02F4.t2 M03C11.3 M03D4.74 M03D4.75 M03D4.77 M03F4.12
M163.17 M6.10 M60.4 M7.15 M79.8 mab-21 madd-3 malt-1 mans-1 mans-3 maph-1.1 mcrs-1 mdl-1 mdt-19 mdt-6 mec-6 meic-1 mekk-3 met-1 mex-1 mfsd-8.1 mgrn-1 micu-3 mif-4 mig-10
mig-38 mig-5 mir-229 mir-231 mir-241 mir-35 mir-353 mir-354 mir-36 mir-37 mir-38 mir-39 mir-40 mir-4929 mir-51 mir-52 mir-53 mir-54 mir-55 mir-5549 mir-56 mir-58.1 mir-64 mir-77 mir-80
mir-8209 mir-90 mlcd-1 mlk-1 mmad-1 mob-3 mog-4 mrck-1 mrp-5 mrpl-15 mrpr-1 msra-1 mtcu-2 mtm-3 mtx-1 mup-2 mut-15 mut-16 ncs-3 ndk-1 ndua-2 ndua-8 ndub-8 nduc-2 nep-25
nfm-1 nfx-1 nhl-2 nhr-1 nhr-119 nhr-256 nhr-3 nhr-32 nhr-35 nhr-48 nhr-49 nhr-64 nipi-3 nmat-2 noca-1 npp-7 npr-23 nprt-1 nrde-2 nrf-6 nrsn-1 nspc-17 nspf-1 nsph-1.2 ntl-11
ntl-2.1 nuaf-6 nucb-1 nurf-1 oac-14 oac-20 oac-50 odr-4 ogt-1 ost-1 osta-3 otub-2 pab-2 pak-1 pak-2 par-2 pat-10 pbrm-1 pck-1 pcn-1 pcrg-1 pde-4 pdhk-2 pdi-3 pdi-6
pdtf-1 pfd-1 pha-2 phf-34 phm-2 pho-9 pigl-1 pir-2 pkhm-2 plag-15 plrg-1 pmp-3 pmpl-1 polh-1 ppm-1.A ppm-2 pqn-21 pqn-39 pqn-42 pqn-51 pqn-59 praf-3 pro-1 prp-19 pry-1
ptp-3 ptr-15 ptrn-1 puf-9 pxd-1 pxmp-4 pxn-1 pygo-1 pzls-1 R01B10.7 R01E6.11 R01E6.16 R01H5.2 R01H5.t1 R03D7.14 R03E9.7 R04D3.t2 R04D3.t3 R04E5.9 R05D7.2 R05F9.14 R06C1.10 R06C1.4 R06C1.8 R07B1.17
R07E3.4 R07G3.12 R07G3.16 R08D7.8 R106.8 R107.5 R10E11.10 R10E12.5 R10E12.8 R11.t1 R11.t2 R11.t3 R12E2.18 R13A5.7 R151.1 R151.11 R151.12 R151.14 R160.11 R31.6 R31.7 R90.8 rab-14 rab-18 rab-5
rab-7 ran-4 rbc-2 rbg-3 rcat-1 rcd-1 ret-1 rfc-1 rfc-4 rfp-1 rig-6 rnst-2 rnt-1 rog-1 rpa-2 rpac-19 rpb-11 rpl-11.2 rpl-12 rpl-14 rpl-15 rpl-18A rpl-22 rpl-23A.2 rpl-24
rpl-3 rpl-35 rpl-41.2 rpl-6 rpl-7A rpn-3 rpn-5 rpr-1 rps-10 rps-12 rps-13 rps-15 rps-15A rps-19 rps-20 rps-28 rps-3A rps-4 rpsa-1 rpy-1 rsp-6 saeg-1 sav-1 scc-1 scc-2
sco-1 scpl-3 scpr-1 sdc-2 sdha-1 sdz-11 sec-15 sec-61.B sec-61.G seip-1 serp-1.1 set-16 set-21 set-4 sgn-1 sgt-1 shk-1 simr-1 sir-2.2 ska-3 skn-1 skr-19 sld-2 sls-2.1 sls-2.2
sls-2.4 sma-9 smim-14 smp-1 sms-2 smu-1 soc-2 sol-1 sop-2 spc-1 spe-17 spig-18 spk-1 sqd-1 sqv-3 srbc-3 sre-23 srh-2 srh-269 srh-70 srh-83 sri-19 srlf-7 srr-10 srr-6
srv-1 srz-62 str-176 strl-1 sup-17 sup-9 swsn-7 syd-2 syf-2 sym-3 sym-4 T01B10.10 T01B10.9 T02E1.9 T03E6.13 T03E6.t1 T03F7.11 T03F7.14 T03F7.8 T03G11.12 T03G11.18 T04A8.17 T04C10.7 T04C10.8 T04C12.15
T04C12.22 T04C12.27 T04C12.29 T04C12.8 T04F8.7 T05A6.13 T05A6.14 T05A6.16 T05A6.17 T05A6.19 T05A6.8 T05B11.10 T05B11.13 T06C12.16 T06D8.11 T06D8.17 T06E8.4 T06F4.11 T06F4.5 T07A9.12 T07D3.12 T07E3.4 T08B6.64 T09A5.16 T09B4.13
T09B4.8 T10B10.11 T10B10.4 T10B5.13 T10B5.4 T10C6.15 T10H4.16 T13C5.6 T14B4.8 T14G12.10 T15B12.t1 T16G12.9 T18H9.9 T19B4.9 T19C11.1 T19C3.11 T19D7.6 T19E7.25 T19E7.29 T19F4.2 T20D4.13 T20F10.2 T20F7.1 T21B4.20 T21B6.11
T21B6.14 T21C12.11 T21D12.7 T22E5.10 T23B12.6 T23F11.10 T23F11.7 T23F2.10 T23F2.11 T23G4.127 T23G4.2 T24A11.8 T24B8.22 T24E12.13 T24H10.11 T25C12.10 T26C12.8 T26E3.13 T27A3.12 T27A3.9 T27A8.8 T27E9.2 T28B11.1 T28B11.10 T28B11.11
T28B11.12 T28B11.13 T28B11.14 T28B11.17 T28B11.18 T28B11.20 T28B11.24 T28B4.14 T28B4.t1 T28B8.1 T28F12.4 T28F4.4 T28H10.2 taf-12 taf-4 tag-131 tag-243 tag-278 tag-340 tag-65 tasp-1 tatn-1 tba-2 tbb-2 tbc-14
tbc-6 tbck-1 tbg-1 tcl-2 ten-1 tent-5 tes-1 test-1 tlp-1 tmd-2 tmed-10 tmem-184 tnt-2 tomm-20 tos-1 trap-2 trap-3 trpp-10 tsp-2 ttc-4 ttc-7 ttn-1 ttr-16 ttr-17 ttr-23
ttr-29 ttr-36 ttr-37 ttr-45 tts-1 tub-2 twf-2 twk-43 twk-5 txt-13 txt-14 ubc-25 ubc-3 ubc-6 ubql-1 ubxn-3 ufbp-1 uggt-1 ugt-20 ugt-39 ugt-41 ugt-49 ugt-50 ugt-64 unc-105
unc-108 unc-112 unc-115 unc-14 unc-16 unc-18 unc-23 unc-27 unc-40 unc-49 unc-58 unc-60 unc-73 unc-76 unc-83 unc-87 upb-1 usp-4 vab-10 VC5.2 VF15C11L.1 VF15C11L.2 vgln-1 vha-1 vha-12
vha-8 vig-1 vit-2 vit-3 vit-4 vit-5 vit-6 vpr-1 vps-25 vps-32.1 vps-60 vrp-1 W01C9.6 W01D2.3 W01D2.9 W01G7.4 W01H2.11 W02C12.4 W03C9.5 W03C9.9 W03F8.4 W03G11.t1 W04B5.3 W04B5.5 W05B2.8
W05F2.4 W06B11.7 W06B11.9 W06H8.11 W06H8.12 W06H8.14 W06H8.17 W06H8.5 W06H8.6 W07E11.1 W07E11.7 W07G4.11 W08E12.7 W09C2.12 wapl-1 WBGene00016041 WBGene00017915 WBGene00021803 wdr-23 wip-1 wshc-2 wts-1 wve-1 wwp-1 xbp-1
xdh-1 Y102A11A.14 Y102A11A.16 Y102A11A.9 Y102E9.5 Y105C5A.14 Y106G6E.7 Y110A7A.24 Y111B2A.12 Y111B2A.34 Y119D3B.21 Y17D7C.3 Y17G7B.8 Y17G9B.5 Y18D10A.3 Y18D10A.4 Y22D7AL.10 Y24D9A.10 Y24D9A.9 Y25C1A.8 Y37A1B.330 Y37A1B.331 Y37A1B.332 Y37A1B.333 Y37A1B.335
Y37A1B.336 Y37A1B.337 Y38A10A.10 Y38A10A.8 Y38C1AA.16 Y38F2AR.14 Y38F2AR.16 Y39B6A.43 Y39B6A.70 Y39B6A.t9 Y39E4B.6 Y40C7B.4 Y41D4B.4 Y41G9A.15 Y43F8B.2 Y43F8C.22 Y43F8C.3 Y44A6C.1 Y44A6C.4 Y45G5AM.11 Y47H10A.5 Y48G8AL.13 Y51A2D.13 Y51A2D.28 Y51H4A.939
Y52B11A.19 Y53F4B.47 Y53G8AM.8 Y54E5B.6 Y54G2A.26 Y54G2A.28 Y54G2A.45 Y54G2A.67 Y54G2A.70 Y54G2A.t3 Y55F3AR.2 Y55F3BR.15 Y55F3BR.17 Y55F3BR.19 Y55F3BR.9 Y55F3C.15 Y56A3A.33 Y56A3A.37 Y56A3A.38 Y57A10A.14 Y57E12AL.1 Y57E12AL.6 Y58A7A.11 Y59A8B.37 Y5F2A.3
Y60A3A.t2 Y62F5A.14 Y62F5A.15 Y62F5A.16 Y65A5A.27 Y65B4BR.10 Y67D8A.6 Y67D8A.7 Y67D8A.9 Y69E1A.11 Y69E1A.12 Y69E1A.5 Y69H2.15 Y71F9AR.2 Y71G12B.35 Y71G12B.37 Y71H2AM.20 Y73B3A.23 Y75B7AL.9 Y75B8A.28 Y75B8A.39 Y75B8A.41 Y76A2B.8 Y77E11A.7 Y82E9BR.27
Y82E9BR.3 Y82E9BR.30 Y95B8A.6 Y97E10AR.1 ZC410.9 ZC47.8 ZC477.15 ZC477.4 ZC504.15 ZC506.1 zfp-1 zfp-3 zip-2 zipt-11 ZK1098.13 ZK1248.21 ZK1251.14 ZK1251.3 ZK1290.22 ZK1307.1 ZK265.10 ZK285.2 ZK287.9 ZK381.34 ZK470.2
ZK484.10 ZK484.9 ZK6.8 ZK617.11 ZK617.8 ZK632.9 ZK637.12 ZK697.16 ZK721.6 ZK792.10 ZK829.13 ZK84.14 ZK899.1 ZK899.10 ZK899.9 ZK899.t1 ZK973.15 ZK994.7 ZK994.t1 ZK994.t2 ztf-7
